Set: GOBP_PROTEIN_LIPOYLATION
Species: Homo sapiens
Database: MSigDB 2026.2.Hs, GO biological process
Description: protein lipoylation
Exact source: GO:0009249

Members (5):
- LIPT2 (lipoyl(octanoyl) transferase 2)
- LIAS (lipoic acid synthetase)
- LIPT1 (lipoyltransferase 1)
- NNAT (neuronatin)
- NDUFAB1 (NADH:ubiquinone oxidoreductase subunit AB1)
